# RELA (RELA proto-oncogene, NF-kB subunit) (part 1 of 15)

Organism: Homo sapiens
Source: GTRD 20.06
Method: at least one ChIP-seq meta-cluster of the factor in the promoter, -1000 to +100 bp from the transcription start site

Bound genes (36919):
5S_rRNA, 7SK, A1BG, A1BG-AS1, A1CF, A2M, A2M-AS1, A2ML1, A2MP1, A3GALT2, A4GALT, AA06, AAAS, AACS, AACSP1, AADAC, AADACL2, AADACL3, AADACP1, AADAT, AAGAB, AAK1, AAMDC, AAMP, AANAT,
AAR2, AARD, AARS1, AARS2, AARSD1, AASDH, AASDHPPT, AASS, AATBC, AATF, ABALON, ABAT, ABCA1, ABCA10, ABCA11P, ABCA12, ABCA13, ABCA15P, ABCA17P, ABCA2, ABCA3, ABCA4, ABCA5, ABCA6, ABCA7,
ABCA8, ABCA9, ABCB1, ABCB10, ABCB11, ABCB4, ABCB5, ABCB6, ABCB7, ABCB8, ABCB9, ABCC1, ABCC10, ABCC11, ABCC12, ABCC13, ABCC2, ABCC3, ABCC4, ABCC5, ABCC5-AS1, ABCC6, ABCC8, ABCC9, ABCD1,
ABCD2, ABCD3, ABCD4, ABCE1, ABCF1, ABCF2, ABCF2P1, ABCF3, ABCG1, ABCG2, ABCG4, ABCG5, ABCG8, ABHD1, ABHD10, ABHD11, ABHD12, ABHD12B, ABHD13, ABHD14A, ABHD14A-ACY1, ABHD14B, ABHD15, ABHD16A, ABHD17A,
ABHD17B, ABHD17C, ABHD18, ABHD2, ABHD3, ABHD4, ABHD5, ABHD6, ABHD8, ABI1, ABI2, ABI3, ABI3BP, ABITRAM, ABL1, ABL2, ABLIM1, ABLIM2, ABLIM3, ABR, ABRA, ABRACL, ABRAXAS1, ABRAXAS1P1, ABRAXAS2,
ABT1, ABTB1, ABTB2, ABTB3, AC000032.1, AC000035.1, AC000058.1, AC000067.1, AC000068.2, AC000120.1, AC000372.1, AC000403.1, AC001226.1, AC002056.2, AC002064.1, AC002069.2, AC002091.1, AC002094.4, AC002101.1, AC002128.1, AC002128.2, AC002310.2, AC002310.4, AC002368.1, AC002384.1,
AC002398.2, AC002401.4, AC002428.1, AC002456.1, AC002465.1, AC002470.1, AC002480.1, AC002480.2, AC002480.4, AC002511.1, AC002550.1, AC002551.1, AC002553.1, AC002558.2, AC002558.3, AC002563.1, AC003009.1, AC003043.1, AC003070.1, AC003092.1, AC003092.2, AC003101.2, AC003102.1, AC003682.1, AC003685.1,
AC003688.2, AC003965.2, AC003982.1, AC003986.1, AC003986.2, AC003986.3, AC003988.1, AC003991.1, AC003992.1, AC004000.1, AC004052.1, AC004053.1, AC004054.1, AC004063.1, AC004069.1, AC004076.2, AC004080.1, AC004080.2, AC004080.4, AC004147.1, AC004148.1, AC004156.1, AC004160.1, AC004223.2, AC004223.4,
AC004231.3, AC004232.1, AC004233.1, AC004233.2, AC004241.4, AC004257.1, AC004263.1, AC004461.2, AC004466.1, AC004466.2, AC004466.3, AC004470.1, AC004471.1, AC004477.2, AC004477.3, AC004494.1, AC004522.3, AC004528.1, AC004528.2, AC004542.1, AC004543.1, AC004584.1, AC004584.3, AC004594.1, AC004597.1,
AC004637.1, AC004672.2, AC004691.1, AC004702.1, AC004706.1, AC004754.1, AC004771.2, AC004771.3, AC004771.4, AC004775.1, AC004801.3, AC004803.1, AC004817.2, AC004817.3, AC004825.2, AC004830.2, AC004832.4, AC004832.5, AC004837.2, AC004837.3, AC004839.2, AC004847.1, AC004854.2, AC004869.2, AC004870.2,
AC004870.4, AC004875.1, AC004877.1, AC004895.1, AC004908.2, AC004917.1, AC004918.4, AC004920.1, AC004943.1, AC004943.3, AC004946.1, AC004946.2, AC004948.1, AC004975.2, AC005005.4, AC005008.2, AC005013.1, AC005021.1, AC005034.2, AC005041.3, AC005072.1, AC005096.1, AC005104.1, AC005154.3, AC005162.2,
AC005180.1, AC005180.2, AC005197.1, AC005224.1, AC005225.1, AC005225.2, AC005225.3, AC005229.4, AC005253.1, AC005256.1, AC005261.2, AC005261.3, AC005277.1, AC005280.1, AC005288.1, AC005291.2, AC005304.1, AC005304.2, AC005307.1, AC005323.1, AC005324.5, AC005329.2, AC005330.1, AC005332.1, AC005332.4,
AC005332.6, AC005342.1, AC005379.1, AC005381.1, AC005387.2, AC005391.1, AC005393.1, AC005394.1, AC005410.2, AC005479.1, AC005479.2, AC005482.1, AC005486.1, AC005519.1, AC005520.5, AC005522.1, AC005523.1, AC005523.2, AC005529.1, AC005537.1, AC005538.1, AC005540.1, AC005544.2, AC005546.1, AC005562.1,
AC005597.1, AC005606.1, AC005606.2, AC005609.2, AC005609.4, AC005609.5, AC005614.1, AC005618.2, AC005618.3, AC005625.1, AC005632.3, AC005632.5, AC005692.1, AC005695.3, AC005696.1, AC005696.2, AC005703.1, AC005703.2, AC005726.1, AC005726.2, AC005736.2, AC005740.4, AC005746.1, AC005746.2, AC005746.3,
AC005753.1, AC005757.1, AC005759.1, AC005779.1, AC005779.2, AC005785.1, AC005786.2, AC005789.1, AC005828.2, AC005828.3, AC005828.4, AC005832.1, AC005837.4, AC005841.1, AC005845.1, AC005856.1, AC005884.2, AC005899.3, AC005899.5, AC005899.7, AC005901.1, AC005908.2, AC005912.2, AC005920.1, AC005920.3,
AC005920.4, AC005944.1, AC005954.1, AC005972.1, AC005972.3, AC006017.1, AC006019.2, AC006026.3, AC006027.1, AC006042.1, AC006042.4, AC006058.3, AC006063.1, AC006064.5, AC006065.3, AC006065.4, AC006076.1, AC006111.2, AC006111.3, AC006115.1, AC006116.10, AC006116.5, AC006116.7, AC006116.9, AC006141.1,
AC006146.1, AC006148.1, AC006150.1, AC006157.1, AC006159.1, AC006159.2, AC006213.2, AC006237.1, AC006238.1, AC006262.3, AC006299.1, AC006305.2, AC006357.1, AC006369.2, AC006372.2, AC006441.3, AC006441.4, AC006449.2, AC006449.6, AC006450.1, AC006450.2, AC006460.1, AC006482.1, AC006483.2, AC006487.2,
AC006504.7, AC006511.4, AC006538.1, AC006547.2, AC006547.3, AC006581.1, AC006946.2, AC006947.1, AC006960.3, AC006967.2, AC006974.1, AC006974.2, AC007001.1, AC007014.1, AC007014.2, AC007029.1, AC007036.1, AC007036.2, AC007036.3, AC007100.1, AC007114.2, AC007159.1, AC007193.1, AC007220.1, AC007250.1,
AC007278.1, AC007308.1, AC007314.1, AC007327.2, AC007336.2, AC007349.1, AC007349.4, AC007370.2, AC007375.3, AC007384.1, AC007389.5, AC007405.2, AC007405.3, AC007423.1, AC007448.3, AC007463.1, AC007491.1, AC007493.2, AC007494.2, AC007496.1, AC007527.1, AC007529.1, AC007540.1, AC007556.1, AC007563.2,
AC007566.1, AC007570.1, AC007599.2, AC007601.2, AC007608.2, AC007610.2, AC007620.2, AC007637.1, AC007639.1, AC007652.1, AC007655.1, AC007663.3, AC007663.4, AC007671.1, AC007673.1, AC007679.1, AC007686.2, AC007686.3, AC007688.3, AC007728.3, AC007731.3, AC007749.1, AC007780.1, AC007786.2, AC007795.1,
AC007823.1, AC007834.1, AC007849.1, AC007861.2, AC007878.1, AC007879.2, AC007879.3, AC007879.4, AC007881.2, AC007881.3, AC007922.3, AC007923.1, AC007923.4, AC007938.3, AC007950.2, AC007952.4, AC007953.1, AC007991.2, AC007991.3, AC007993.2, AC007996.1, AC008026.3, AC008035.1, AC008050.1, AC008056.1,
AC008060.2, AC008060.4, AC008063.2, AC008067.1, AC008073.1, AC008080.2, AC008080.3, AC008083.3, AC008083.4, AC008103.1, AC008115.1, AC008115.2, AC008115.3, AC008121.2, AC008121.3, AC008125.1, AC008147.1, AC008149.1, AC008154.1, AC008154.2, AC008164.1, AC008250.1, AC008250.2, AC008264.2, AC008268.1,
AC008269.2, AC008280.3, AC008395.1, AC008403.3, AC008406.3, AC008413.2, AC008429.3, AC008434.1, AC008438.2, AC008440.3, AC008443.3, AC008443.4, AC008494.3, AC008507.2, AC008522.1, AC008537.2, AC008537.4, AC008539.1, AC008549.2, AC008555.1, AC008555.3, AC008567.2, AC008569.1, AC008569.2, AC008572.1,
AC008592.2, AC008608.2, AC008622.2, AC008632.1, AC008635.1, AC008641.1, AC008652.1, AC008655.2, AC008667.1, AC008667.3, AC008667.4, AC008669.1, AC008676.1, AC008686.1, AC008687.3, AC008700.1, AC008703.1, AC008705.2, AC008708.1, AC008731.1, AC008734.2, AC008735.1, AC008735.2, AC008736.2, AC008738.1,
AC008738.5, AC008738.7, AC008742.1, AC008750.5, AC008753.2, AC008759.3, AC008760.2, AC008761.2, AC008763.1, AC008764.3, AC008764.6, AC008764.7, AC008780.1, AC008781.3, AC008799.2, AC008808.2, AC008825.1, AC008840.1, AC008871.1, AC008875.1, AC008895.1, AC008897.2, AC008897.3, AC008906.1, AC008906.2,
AC008940.1, AC008945.1, AC008957.2, AC008957.3, AC008966.2, AC008972.1, AC008982.2, AC008991.1, AC008992.1, AC009041.1, AC009041.3, AC009041.4, AC009053.2, AC009054.2, AC009055.2, AC009061.1, AC009063.1, AC009063.3, AC009065.1, AC009065.5, AC009065.7, AC009086.2, AC009088.3, AC009090.1, AC009090.3,
AC009093.2, AC009093.4, AC009093.6, AC009095.1, AC009097.1, AC009097.3, AC009097.4, AC009108.3, AC009110.1, AC009117.2, AC009118.1, AC009118.2, AC009120.2, AC009120.4, AC009120.5, AC009126.1, AC009127.1, AC009133.2, AC009133.3, AC009133.4, AC009135.1, AC009137.1, AC009137.2, AC009139.1, AC009139.2,
AC009148.1, AC009152.1, AC009154.1, AC009154.2, AC009159.1, AC009159.2, AC009163.4, AC009163.6, AC009163.7, AC009166.1, AC009229.1, AC009229.2, AC009229.3, AC009248.2, AC009262.1, AC009269.3, AC009269.5, AC009271.1, AC009276.1, AC009303.3, AC009309.1, AC009336.2, AC009365.4, AC009396.1, AC009403.2,
AC009464.1, AC009468.2, AC009480.1, AC009486.1, AC009487.1, AC009487.3, AC009495.1, AC009495.3, AC009498.1, AC009509.2, AC009509.4, AC009511.2, AC009522.1, AC009531.1, AC009560.1, AC009570.1, AC009630.2, AC009630.3, AC009654.1, AC009686.1, AC009686.2, AC009704.2, AC009716.1, AC009720.1, AC009754.1,
AC009779.5, AC009803.2, AC009803.3, AC009804.2, AC009806.1, AC009812.1, AC009852.1, AC009902.3, AC009950.1, AC009951.5, AC009955.3, AC009955.4, AC009961.1, AC010082.1, AC010132.1, AC010132.4, AC010185.1, AC010196.1, AC010198.1, AC010201.1, AC010205.1, AC010207.1, AC010223.1, AC010245.2, AC010261.1,
AC010266.1, AC010267.1, AC010271.2, AC010273.2, AC010280.1, AC010307.3, AC010319.3, AC010319.5, AC010320.4, AC010325.2, AC010326.3, AC010327.5, AC010333.1, AC010333.3, AC010335.1, AC010336.1, AC010336.2, AC010336.3, AC010336.6, AC010387.1, AC010395.1, AC010401.1, AC010406.1, AC010424.2, AC010424.3,
AC010425.1, AC010451.1, AC010451.2, AC010451.3, AC010463.2, AC010468.2, AC010485.1, AC010486.3, AC010487.1, AC010487.3, AC010504.1, AC010519.1, AC010528.1, AC010531.3, AC010531.5, AC010531.7, AC010536.3, AC010538.1, AC010542.2, AC010542.4, AC010542.5, AC010547.2, AC010551.1, AC010551.2, AC010595.1,
AC010632.1, AC010634.1, AC010641.1, AC010654.1, AC010719.1, AC010733.2, AC010735.2, AC010737.1, AC010745.4, AC010761.1, AC010761.2, AC010761.5, AC010761.6, AC010768.2, AC010776.2, AC010776.3, AC010809.3, AC010834.1, AC010857.1, AC010883.1, AC010894.3, AC010907.2, AC010913.1, AC010967.2, AC010969.1,
AC010969.2, AC010973.2, AC010974.1, AC010976.1, AC010980.1, AC010997.2, AC010997.3, AC010997.5, AC010999.1, AC011120.1, AC011243.1, AC011257.1, AC011287.1, AC011337.1, AC011373.1, AC011374.1, AC011389.2, AC011396.1, AC011442.1, AC011445.1, AC011445.2, AC011450.1, AC011451.1, AC011455.1, AC011456.1,
AC011461.1, AC011462.2, AC011462.3, AC011462.4, AC011466.1, AC011466.3, AC011468.3, AC011468.5, AC011472.3, AC011472.4, AC011473.2, AC011479.3, AC011481.1, AC011483.1, AC011484.1, AC011491.2, AC011491.3, AC011495.3, AC011497.1, AC011498.1, AC011498.2, AC011498.3, AC011500.3, AC011509.2, AC011511.3,
AC011516.1, AC011518.1, AC011586.1, AC011595.2, AC011601.1, AC011611.2, AC011632.1, AC011676.1, AC011676.4, AC011700.1, AC011726.3, AC011731.1, AC011747.2, AC011773.1, AC011815.1, AC011815.2, AC011816.2, AC011824.4, AC011840.2, AC011840.3, AC011891.2, AC011899.3, AC011901.1, AC011933.2, AC011933.4,
AC011939.3, AC011990.1, AC012038.2, AC012055.1, AC012065.1, AC012065.3, AC012065.4, AC012073.1, AC012103.1, AC012150.1, AC012150.2, AC012157.2, AC012170.3, AC012178.1, AC012181.2, AC012184.1, AC012186.2, AC012213.4, AC012254.3, AC012306.2, AC012307.1, AC012313.5, AC012313.7, AC012313.9, AC012317.1,
AC012355.1, AC012358.3, AC012363.1, AC012363.2, AC012366.1, AC012368.1, AC012368.2, AC012370.1, AC012404.2, AC012409.1, AC012409.3, AC012409.4, AC012417.1, AC012435.3, AC012451.1, AC012456.2, AC012462.2, AC012464.3, AC012467.1, AC012485.1, AC012485.2, AC012501.2, AC012506.2, AC012506.3, AC012507.3,
AC012508.1, AC012508.2, AC012511.1, AC012531.1, AC012555.2, AC012557.1, AC012557.2, AC012560.1, AC012572.1, AC012574.1, AC012588.1, AC012615.1, AC012615.2, AC012615.5, AC012640.1, AC012640.3, AC012645.2, AC012645.4, AC012676.1, AC012676.3, AC012676.4, AC013356.3, AC013356.4, AC013394.1, AC013403.2,
AC013436.1, AC013451.2, AC013480.1, AC013509.1, AC013546.1, AC013549.3, AC013553.3, AC013553.4, AC013564.1, AC013565.3, AC013644.1, AC013652.2, AC013724.1, AC013726.1, AC013727.1, AC013762.1, AC015563.2, AC015574.1, AC015631.1, AC015660.3, AC015712.1, AC015712.4, AC015712.7, AC015722.1, AC015726.1,
AC015726.2, AC015727.1, AC015795.1, AC015802.1, AC015802.3, AC015802.4, AC015802.5, AC015813.1, AC015813.4, AC015819.1, AC015819.2, AC015845.2, AC015849.2, AC015849.4, AC015853.2, AC015871.4, AC015878.2, AC015908.3, AC015909.3, AC015911.2, AC015911.5, AC015911.9, AC015912.1, AC015912.3, AC015917.2,
AC015923.1, AC015936.2, AC015961.1, AC015967.1, AC016027.1, AC016027.3, AC016168.1, AC016229.2, AC016251.1, AC016257.1, AC016382.1, AC016396.1, AC016405.1, AC016405.2, AC016526.2, AC016526.4, AC016556.1, AC016586.1, AC016588.1, AC016588.2, AC016598.1, AC016700.3, AC016716.2, AC016722.1, AC016722.3,
AC016737.2, AC016738.1, AC016745.2, AC016746.1, AC016773.1, AC016813.1, AC016822.1, AC016831.1, AC016876.3, AC016877.3, AC016907.2, AC016949.1, AC016994.1, AC017002.1, AC017006.1, AC017015.2, AC017048.3, AC017053.1, AC017083.1, AC017100.1, AC017104.1, AC017104.3, AC017116.1, AC018358.1, AC018442.2,
AC018450.1, AC018450.2, AC018511.1, AC018511.2, AC018521.2, AC018521.3, AC018521.7, AC018552.2, AC018552.3, AC018553.2, AC018557.1, AC018557.2, AC018558.2, AC018607.1, AC018616.1, AC018635.2, AC018645.3, AC018648.1, AC018653.1, AC018653.3, AC018680.1, AC018685.2, AC018690.1, AC018716.1, AC018730.1,
AC018731.1, AC018742.1, AC018752.1, AC018755.1, AC018761.2, AC018761.3, AC018766.1, AC018814.1, AC018832.1, AC018866.1, AC018878.1, AC018904.2, AC018926.1, AC018926.2, AC018946.1, AC018953.1, AC019080.4, AC019080.5, AC019103.1, AC019118.2, AC019130.1, AC019131.1, AC019133.1, AC019183.1, AC019197.1,
AC019209.2, AC019209.3, AC019211.1, AC019254.1, AC019254.2, AC019257.2, AC019294.3, AC019349.1, AC020558.1, AC020611.2, AC020634.2, AC020656.1, AC020656.2, AC020658.4, AC020659.2, AC020661.2, AC020661.4, AC020719.1, AC020765.2, AC020891.1, AC020891.2, AC020900.1, AC020905.1, AC020907.4, AC020908.2,
AC020909.3, AC020910.5, AC020913.1, AC020915.1, AC020917.3, AC020922.4, AC020928.2, AC020934.2, AC020978.1, AC020978.3, AC020978.4, AC020978.5, AC020980.1, AC021016.3, AC021087.4, AC021134.1, AC021180.1, AC021188.1, AC021192.1, AC021242.3, AC021422.1, AC021439.1, AC021483.1, AC021483.2, AC021491.1,
AC021491.3, AC021491.4, AC021506.1, AC021534.1, AC021549.1, AC021594.1, AC021594.2, AC021678.2, AC021683.1, AC021739.2, AC021739.5, AC021755.3, AC021785.1, AC021860.1, AC022007.1, AC022031.1, AC022034.4, AC022081.1, AC022087.1, AC022098.2, AC022098.4, AC022113.1, AC022140.1, AC022144.1, AC022145.1,
AC022146.2, AC022154.1, AC022164.1, AC022167.1, AC022167.2, AC022182.1, AC022188.1, AC022201.2, AC022296.4, AC022306.2, AC022364.1, AC022367.1, AC022382.1, AC022392.1, AC022395.1, AC022447.2, AC022447.5, AC022447.6, AC022447.7, AC022509.3, AC022509.4, AC022523.1, AC022535.1, AC022537.1, AC022558.1,
AC022558.2, AC022558.3, AC022596.2, AC022613.2, AC022613.3, AC022634.2, AC022706.1, AC022726.2, AC022730.3, AC022762.1, AC022762.2, AC022778.1, AC022784.3, AC022784.6, AC022884.1, AC022898.2, AC022903.1, AC022915.3, AC022916.1, AC022916.4, AC022929.2, AC022960.2, AC022973.4, AC022973.5, AC023034.1,
AC023051.1, AC023078.1, AC023128.1, AC023137.1, AC023158.2, AC023202.1, AC023300.1, AC023302.1, AC023310.4, AC023347.1, AC023389.1, AC023442.3, AC023469.2, AC023481.1, AC023490.2, AC023509.3, AC023595.1, AC023632.5, AC023632.6, AC023669.1, AC023669.2, AC023790.2, AC023794.5, AC023794.6, AC023813.1,
AC023813.3, AC023830.2, AC023830.3, AC023906.2, AC023906.3, AC023908.1, AC024257.5, AC024267.3, AC024267.5, AC024267.6, AC024270.2, AC024270.3, AC024337.2, AC024361.3, AC024451.4, AC024475.1, AC024559.1, AC024560.3, AC024575.1, AC024579.1, AC024581.1, AC024610.2, AC024614.1, AC024651.2, AC024681.2,
AC024884.2, AC024909.1, AC024941.1, AC025031.4, AC025048.1, AC025162.2, AC025165.5, AC025171.4, AC025171.5, AC025174.1, AC025178.1, AC025183.3, AC025187.1, AC025253.1, AC025257.1, AC025259.1, AC025262.1, AC025265.2, AC025265.3, AC025271.4, AC025278.1, AC025280.1, AC025280.2, AC025283.2, AC025287.2,
AC025287.3, AC025300.1, AC025370.1, AC025423.1, AC025437.4, AC025437.5, AC025442.1, AC025465.1, AC025465.4, AC025475.1, AC025521.1, AC025539.1, AC025566.1, AC025575.2, AC025576.2, AC025580.3, AC025754.1, AC025766.1, AC025773.1, AC025811.1, AC025822.2, AC025857.2, AC025918.1, AC025946.1, AC025947.1,
AC026108.1, AC026124.1, AC026124.2, AC026191.1, AC026202.1, AC026202.2, AC026202.3, AC026271.3, AC026316.2, AC026316.3, AC026333.3, AC026336.2, AC026336.3, AC026341.1, AC026347.1, AC026355.2, AC026356.1, AC026358.1, AC026368.1, AC026369.2, AC026401.1, AC026401.2, AC026458.2, AC026461.3, AC026464.2,
AC026470.2, AC026470.3, AC026471.1, AC026471.3, AC026471.4, AC026471.5, AC026474.1, AC026495.1, AC026523.1, AC026620.1, AC026691.1, AC026719.2, AC026726.1, AC026740.1, AC026741.1, AC026770.1, AC026780.1, AC026782.2, AC026785.2, AC026785.3, AC026787.1, AC026790.1, AC026803.1, AC026803.2, AC026950.2,
AC026954.3, AC026979.3, AC026991.1, AC026992.1, AC027018.1, AC027031.2, AC027045.2, AC027088.1, AC027088.2, AC027097.2, AC027117.1, AC027237.4, AC027277.2, AC027288.1, AC027290.1, AC027307.1, AC027307.3, AC027315.1, AC027335.1, AC027338.2, AC027343.1, AC027373.1, AC027419.2, AC027449.1, AC027451.1,
AC027541.1, AC027575.2, AC027601.3, AC027601.4, AC027644.3, AC027682.2, AC027682.3, AC027682.4, AC027682.5, AC027682.6, AC027688.2, AC027763.2, AC027796.1, AC027801.1, AC027801.3, AC027801.4, AC027804.1, AC027807.2, AC027808.2, AC034102.3, AC034102.4, AC034102.6, AC034102.7, AC034102.8, AC034187.1,
AC034198.2, AC034206.1, AC034213.1, AC034223.1, AC034223.2, AC034226.1, AC034229.1, AC034229.2, AC034229.3, AC034229.4, AC034232.2, AC034234.1, AC034236.3, AC034238.2, AC034245.1, AC035139.1, AC036101.1, AC036214.2, AC036222.1, AC037450.1, AC037459.3, AC037486.1, AC039056.1, AC040169.3, AC040170.1,
AC040174.1, AC040896.1, AC040904.1, AC040914.1, AC040934.1, AC040977.1, AC044839.2, AC044839.3, AC044849.1, AC044873.1, AC046143.2, AC048341.2, AC048344.4, AC048382.1, AC048382.6, AC048383.1, AC051619.6, AC051619.7, AC051619.8, AC051649.1, AC053503.4, AC053503.5, AC055716.3, AC055720.2, AC055811.1,
AC055811.3, AC058791.1, AC060765.1, AC060766.4, AC060766.6, AC061709.2, AC061961.1, AC061975.1, AC061975.7, AC062004.1, AC062015.1, AC062032.1, AC062037.2, AC063919.1, AC063923.2, AC063944.3, AC063962.1, AC063976.1, AC063977.6, AC063979.2, AC064801.1, AC064805.1, AC064807.3, AC064834.1, AC064836.2,
AC064836.3, AC064871.2, AC066612.2, AC066613.1, AC067747.1, AC067750.1, AC067751.1, AC067817.1, AC067817.2, AC067852.3, AC067930.1, AC067930.3, AC067960.1, AC068025.1, AC068057.1, AC068058.1, AC068135.2, AC068189.1, AC068205.1, AC068205.2, AC068234.3, AC068295.1, AC068389.1, AC068389.2, AC068389.3,
AC068397.1, AC068413.1, AC068418.1, AC068473.2, AC068473.5, AC068492.1, AC068580.1, AC068594.1, AC068643.1, AC068675.1, AC068722.2, AC068724.1, AC068726.1, AC068759.1, AC068789.1, AC068790.2, AC068790.4, AC068790.6, AC068790.9, AC068792.1, AC068831.6, AC068880.3, AC068888.2, AC068898.1, AC068898.2,
AC068985.1, AC068987.2, AC068987.3, AC068993.2, AC069023.1, AC069079.1, AC069120.1, AC069148.1, AC069185.1, AC069209.1, AC069213.1, AC069234.2, AC069287.2, AC069366.2, AC069503.1, AC069503.3, AC072039.2, AC072062.1, AC073023.1, AC073046.1, AC073050.1, AC073062.1, AC073127.1, AC073218.1, AC073257.2,
AC073263.1, AC073263.2, AC073283.2, AC073288.1, AC073288.2, AC073311.1, AC073314.1, AC073316.1, AC073316.2, AC073342.2, AC073389.1, AC073476.4, AC073486.1, AC073508.3, AC073525.1, AC073530.1, AC073539.3, AC073569.3, AC073575.2, AC073578.2, AC073610.2, AC073626.1, AC073655.2, AC073657.1, AC073842.1,
AC073842.2, AC073862.1, AC073864.1, AC073896.3, AC073896.4, AC073912.2, AC073941.1, AC073957.1, AC073957.2, AC073964.1, AC074011.1, AC074031.1, AC074032.1, AC074044.1, AC074050.2, AC074050.4, AC074131.1, AC074135.2, AC074138.1, AC074194.1, AC074212.1, AC074257.1, AC074286.1, AC074327.1, AC074344.2,
AC074389.3, AC076968.1, AC077690.1, AC078776.1, AC078777.1, AC078778.1, AC078789.1, AC078795.2, AC078795.3, AC078802.1, AC078814.1, AC078828.1, AC078842.1, AC078846.1, AC078850.2, AC078852.1, AC078852.2, AC078880.1, AC078880.2, AC078883.2, AC078889.1, AC078905.1, AC078909.1, AC078929.1, AC078962.1,
AC078962.2, AC078962.3, AC078980.1, AC079015.1, AC079070.1, AC079075.1, AC079098.1, AC079171.1, AC079174.1, AC079178.1, AC079226.1, AC079298.1, AC079298.2, AC079305.1, AC079305.3, AC079313.2, AC079315.1, AC079336.1, AC079336.4, AC079349.1, AC079352.1, AC079362.1, AC079384.1, AC079385.3, AC079414.3,
AC079447.1, AC079584.1, AC079598.1, AC079610.1, AC079684.1, AC079760.1, AC079763.1, AC079766.1, AC079834.2, AC079896.1, AC079906.1, AC079907.1, AC079915.1, AC079949.1, AC079949.2, AC079988.1, AC080013.3, AC080013.4, AC080013.5, AC080013.6, AC080038.2, AC080078.1, AC080129.1, AC080188.1, AC082650.1,
AC082651.4, AC083799.1, AC083801.2, AC083806.2, AC083836.1, AC083843.2, AC083862.2, AC083880.1, AC083900.1, AC084018.1, AC084018.2, AC084024.3, AC084030.1, AC084036.1, AC084082.1, AC084083.1, AC084116.1, AC084117.1, AC084125.1, AC084125.4, AC084211.1, AC084262.1, AC084291.1, AC084346.1, AC084357.2,
AC084398.2, AC084756.1, AC084757.2, AC084781.1, AC084781.2, AC084809.1, AC084824.4, AC084824.5, AC084864.1, AC084871.1, AC084876.1, AC087045.2, AC087071.2, AC087164.1, AC087190.1, AC087190.2, AC087235.2, AC087239.1, AC087241.4, AC087242.1, AC087257.1, AC087260.1, AC087276.1, AC087276.2, AC087276.3,
AC087280.2, AC087284.1, AC087286.1, AC087286.4, AC087289.1, AC087289.2, AC087289.4, AC087289.5, AC087292.1, AC087362.2, AC087379.2, AC087388.1, AC087392.5, AC087399.1, AC087439.2, AC087477.5, AC087500.2, AC087501.3, AC087501.4, AC087518.1, AC087521.1, AC087521.3, AC087521.4, AC087588.2, AC087612.1,
AC087620.1, AC087623.1, AC087623.2, AC087623.3, AC087627.1, AC087741.2, AC087742.1, AC087749.2, AC087752.3, AC087854.1, AC087893.2, AC087894.2, AC087897.2, AC089984.1, AC089987.2, AC089998.2, AC089998.4, AC089999.2, AC090044.1, AC090049.1, AC090099.1, AC090109.1, AC090115.1, AC090116.1, AC090150.2,
AC090193.1, AC090206.1, AC090229.1, AC090236.2, AC090260.1, AC090286.1, AC090340.1, AC090358.1, AC090360.1, AC090398.1, AC090409.1, AC090409.2, AC090415.2, AC090425.3, AC090502.2, AC090503.1, AC090510.2, AC090515.5, AC090527.3, AC090559.2, AC090572.3, AC090587.2, AC090589.2, AC090607.5, AC090617.1,
AC090617.2, AC090617.3, AC090618.1, AC090630.1, AC090679.2, AC090692.1, AC090739.1, AC090772.2, AC090791.1, AC090826.2, AC090844.2, AC090912.1, AC090922.1, AC090948.1, AC090948.2, AC090948.3, AC090952.2, AC090957.1, AC090970.1, AC090970.2, AC090971.1, AC090983.1, AC091027.1, AC091043.1, AC091045.1,
AC091053.1, AC091057.4, AC091062.1, AC091096.1, AC091132.2, AC091133.3, AC091153.2, AC091167.5, AC091173.1, AC091179.1, AC091180.5, AC091182.2, AC091212.1, AC091271.1, AC091493.1, AC091544.2, AC091544.7, AC091564.2, AC091564.5, AC091564.6, AC091588.1, AC091588.2, AC091705.1, AC091729.2, AC091730.1,
AC091736.1, AC091769.2, AC091820.2, AC091849.2, AC091885.2, AC091891.1, AC091917.3, AC091946.1, AC091962.1, AC091965.1, AC091965.4, AC091979.2, AC092059.1, AC092067.1, AC092068.1, AC092068.2, AC092068.3, AC092069.1, AC092070.4, AC092071.1, AC092112.1, AC092117.1, AC092118.2, AC092119.2, AC092119.3,
AC092120.1, AC092127.1, AC092138.2, AC092139.1, AC092140.1, AC092140.2, AC092142.2, AC092143.2, AC092155.1, AC092162.2, AC092168.2, AC092171.2, AC092171.4, AC092265.1, AC092279.1, AC092295.1, AC092327.2, AC092332.1, AC092336.1, AC092354.1, AC092354.2, AC092368.3, AC092376.1, AC092376.2, AC092422.1,
AC092431.1, AC092435.1, AC092436.3, AC092447.4, AC092468.1, AC092535.4, AC092567.1, AC092574.2, AC092590.1, AC092598.1, AC092611.2, AC092620.2, AC092634.4, AC092653.1, AC092669.1, AC092674.1, AC092675.1, AC092687.2, AC092687.3, AC092718.4, AC092718.5, AC092720.1, AC092725.1, AC092746.1, AC092747.1,
AC092755.1, AC092756.1, AC092757.3, AC092794.1, AC092794.2, AC092802.2, AC092807.1, AC092807.2, AC092807.3, AC092810.3, AC092811.1, AC092813.1, AC092832.2, AC092839.2, AC092849.2, AC092868.2, AC092902.2, AC092920.1, AC092924.1, AC092925.1, AC092941.1, AC092941.2, AC092944.1, AC092953.2, AC092954.2,
AC092966.1, AC092994.1, AC093010.2, AC093010.3, AC093072.1, AC093117.1, AC093152.1, AC093157.2, AC093227.1, AC093248.1, AC093249.2, AC093277.1, AC093281.1, AC093283.1, AC093292.1, AC093297.1, AC093297.2, AC093382.1, AC093424.1, AC093458.1, AC093484.2, AC093484.4, AC093496.1, AC093503.1, AC093503.2,
AC093512.1, AC093523.1, AC093534.2, AC093591.2, AC093607.1, AC093620.1, AC093627.3, AC093627.7, AC093642.1, AC093677.2, AC093702.1, AC093726.1, AC093726.2, AC093732.2, AC093734.1, AC093752.2, AC093752.3, AC093763.1, AC093799.1, AC093843.1, AC093857.1, AC093864.1, AC093865.1, AC093871.1, AC093904.1,
AC093904.4, AC093911.1, AC093916.1, AC094104.1, AC095032.2, AC095057.2, AC095057.3, AC096536.2, AC096540.1, AC096543.2, AC096559.1, AC096577.1, AC096637.1, AC096642.1, AC096649.1, AC096666.1, AC096669.1, AC096677.2, AC096711.2, AC096734.1, AC096736.1, AC096736.2, AC096745.2, AC096772.1, AC096920.1,
AC096921.2, AC096947.1, AC096992.2, AC096996.2, AC097065.2, AC097103.1, AC097358.2, AC097372.1, AC097372.2, AC097451.1, AC097468.3, AC097504.2, AC097532.2, AC097634.2, AC097639.1, AC097641.2, AC097713.1, AC097724.1, AC098587.1, AC098614.1, AC098679.1, AC098798.1, AC098820.3, AC098828.2, AC098850.2,
AC098934.4, AC099063.1, AC099066.1, AC099314.1, AC099328.2, AC099329.1, AC099343.2, AC099344.2, AC099398.1, AC099482.1, AC099508.1, AC099508.2, AC099509.2, AC099518.6, AC099520.2, AC099521.1, AC099524.1, AC099541.1, AC099542.1, AC099542.2, AC099550.1, AC099552.3, AC099567.1, AC099676.1, AC099677.4,
AC099681.2, AC099684.3, AC099786.3, AC099794.1, AC099811.1, AC099811.5, AC100778.1, AC100778.2, AC100778.3, AC100781.1, AC100786.2, AC100791.1, AC100791.2, AC100791.3, AC100793.2, AC100797.1, AC100803.3, AC100814.1, AC100821.2, AC100830.2, AC100830.3, AC100832.2, AC100835.1, AC100844.1, AC100847.1,
AC100861.2, AC100863.1, AC100871.2, AC100872.2, AC102945.1, AC103563.2, AC103564.1, AC103591.3, AC103702.1, AC103724.3, AC103726.2, AC103739.1, AC103740.2, AC103769.1, AC103808.3, AC103808.5, AC103809.1, AC103853.1, AC103876.1, AC103879.1, AC103925.1, AC103952.1, AC103987.2, AC103993.1, AC103996.3,
AC104002.2, AC104002.3, AC104012.1, AC104036.1, AC104116.1, AC104117.3, AC104118.1, AC104119.1, AC104123.1, AC104129.1, AC104151.1, AC104170.2, AC104184.1, AC104187.1, AC104211.3, AC104232.2, AC104233.1, AC104316.2, AC104350.1, AC104365.3, AC104389.2, AC104389.5, AC104393.1, AC104411.1, AC104435.2
